Organism: Danio rerio
Source: Gene Ontology annotations
Aspect: cellular component
Evidence codes: IEA electronic annotation

Genes annotated directly (2):
- smarca1 (SNF2 related chromatin remodeling ATPase 1): part of, IEA
- smarca5 (SNF2 related chromatin remodeling ATPase 5): part of, IEA

Further genes annotated to more specific terms (6):
baz2a, cecr2, rsf1a, baz1b, rsf1b.1, bptf

GO term: ISWI-type complex
Any nuclear protein complex that contains an ATPase subunit of the imitation switch (ISWI) family. ISWI ATPases are involved in assembling chromatin and in sliding and spacing nucleosomes to regulate transcription of nuclear RNA polymerases I, II, and III and also DNA replication, recombination and repair.
Identifier: GO:0031010
Parent terms: is a SWI/SNF superfamily-type complex
Child terms with annotated genes: NURF complex (1); RSF complex (2); WICH complex (1); NoRC complex (1); CERF complex (1)
